fibrin
Homo sapiens, Harmonizome dataset GeneRIF Biological Term Annotations

Set type: biological term
Association: gene-biological term associations from literature-supported statements describing functions of genes
Measurement: association by literature curation

Genes (79):
- ANXA2 (annexin A2)
- APOA1 (apolipoprotein A1)
- APOH (apolipoprotein H)
- APP (amyloid beta precursor protein)
- BMP2 (bone morphogenetic protein 2)
- C3 (complement C3)
- CCN2 (cellular communication network factor 2)
- CD163 (CD163 molecule)
- CD44 (CD44 molecule (IN blood group))
- CPB2 (carboxypeptidase B2)
- CPN1 (carboxypeptidase N subunit 1)
- CTSG (cathepsin G)
- CXCL10 (C-X-C motif chemokine ligand 10)
- DCN (decorin)
- DPT (dermatopontin)
- EGFR (epidermal growth factor receptor)
- ELANE (elastase, neutrophil expressed)
- ERBB2 (erb-b2 receptor tyrosine kinase 2)
- F12 (coagulation factor XII)
- F13A1 (coagulation factor XIII A chain)
- F13B (coagulation factor XIII B chain)
- F2 (coagulation factor II, thrombin)
- F2R (coagulation factor II thrombin receptor)
- F2RL1 (F2R like trypsin receptor 1)
- F3 (coagulation factor III, tissue factor)
- F5 (coagulation factor V)
- F8 (coagulation factor VIII)
- FAP (fibroblast activation protein alpha)
- FGA (fibrinogen alpha chain)
- FGB (fibrinogen beta chain)
- FGF1 (fibroblast growth factor 1)
- FGF2 (fibroblast growth factor 2)
- FGFR1 (fibroblast growth factor receptor 1)
- FGFR2 (fibroblast growth factor receptor 2)
- FGG (fibrinogen gamma chain)
- FGL1 (fibrinogen like 1)
- FLT1 (fms related receptor tyrosine kinase 1)
- FN1 (fibronectin 1)
- GP1BA (glycoprotein Ib platelet subunit alpha)
- GP1BB (glycoprotein Ib platelet subunit beta)
- HADHA (hydroxyacyl-CoA dehydrogenase trifunctional multienzyme complex subunit alpha)
- ITGA2B (integrin subunit alpha 2b)
- ITGB2 (integrin subunit beta 2)
- ITGB3 (integrin subunit beta 3)
- KDR (kinase insert domain receptor)
- LPA (lipoprotein(a))
- MAPK1 (mitogen-activated protein kinase 1)
- MASP1 (MBL associated serine protease 1)
- MASP2 (MBL associated serine protease 2)
- MET (MET proto-oncogene, receptor tyrosine kinase)
- MMP1 (matrix metallopeptidase 1)
- MMP14 (matrix metallopeptidase 14)
- MMP2 (matrix metallopeptidase 2)
- MTOR (mechanistic target of rapamycin kinase)
- PADI2 (peptidyl arginine deiminase 2)
- PADI4 (peptidyl arginine deiminase 4)
- PF4 (platelet factor 4)
- PIGF (phosphatidylinositol glycan anchor biosynthesis class F)
- PLAT (plasminogen activator, tissue type)
- PLAU (plasminogen activator, urokinase)
- PLG (plasminogen)
- PLSCR1 (phospholipid scramblase 1)
- POSTN (periostin)
- PROC (protein C, inactivator of coagulation factors Va and VIIIa)
- PROZ (protein Z, vitamin K dependent plasma glycoprotein)
- RAPGEF3 (Rap guanine nucleotide exchange factor 3)
- SERPINA1 (serpin family A member 1)
- SERPINE1 (serpin family E member 1)
- SERPINF2 (serpin family F member 2)
- TFPI (tissue factor pathway inhibitor)
- THBD (thrombomodulin)
- THBS1 (thrombospondin 1)
- TLR4 (toll like receptor 4)
- TMSB4X (thymosin beta 4 X-linked)
- TNF (tumor necrosis factor)
- TNFRSF11B (TNF receptor superfamily member 11b)
- VEGFA (vascular endothelial growth factor A)
- VTN (vitronectin)
- VWF (von Willebrand factor)
